# MAFK (MAF bZIP transcription factor K)

Organism: Homo sapiens
Source: ChEA3 tissue library, upper GI
Content: genes co-expressed with the factor in samples of this tissue

Co-expressed genes (300):
ILRUN, PYGB, ACTN1, TEKTIP1, PLEC, RAPGEF1, KIF1C, RP11-756P10.3, ACTN4, CEP170B, EHBP1L1, DLST, MAP7D1, CCDC71, MAPKAPK2, A4GALT, HIRA, MYO1C, NFE2L1, FYCO1, SENP3, MFHAS1, FKBP8, ATP2A2, GAS6,
ZNF768, FLII, SPR, SLC38A1, CDC42BPB, TINAGL1, AEN, THBD, MYO1E, TRAF3, TAOK2, SKI, PLCB3, PLXNA1, MYH9, LRRC59, PPTC7, SUN2, FBXW5, FLNA, ADAM15, SPSB1, LRP10, TSSK5P, SBF1,
EIF4G2, RP11-958N24.1, FURIN, ABTB2, AP2B1, HELZ2, HSPB8, IGFBP6, MCL1, CENPB, LONRF3, SAMHD1, ABCA2, HSPG2, MICALL1, EEF2, MINK1, ITGA3, CLDN7, TNRC18, MTSS2, EIF4G1, SACK1D, KLC2, SH3BP4,
PLEKHF1, SMG5, RABL6, IRAK1, GSN, VASP, IQGAP1, ARHGEF18, SRCAP, ZYX, DNASE1L1, PFKP, ADORA2B, CRIM1, TNXB, DPP7, KDM5C, DAG1, ABCC1, RAB11FIP5, RNPEPL1, SLC20A2, WDR1, KBTBD4, DLG5,
MMP14, FAM53A, SSR4P1, PTPRF, WDR5, LONRF1, LMNA, SDF4, STK40, PACSIN2, AGRN, CAMSAP1, NCOR2, EPAS1, SCRIB, ITGB4, PPAN-P2RY11, MFN2, TP53TG5, EPPK1, PIEZO1, NACC2, CLUH, C3, USP35,
ENTPD6, CAVIN1, CORO1C, APP, EIF4EBP2, MOGS, FBXL19, DAPK3, ZBTB47, LAMA5, TXNRD1, SEPTIN9, ARHGAP23, RP11-343C2.11, PARP10, CTSZ, TOR4A, AKAP8L, ERRFI1, NDOR1, TLN1, PKD1, LMTK2, INTS1, EHD1,
ALDOA, STAT6, MYBBP1A, SRXN1, UBE2FP1, SORT1, NUTM2G, ESRRA, IGF2R, RP4-730K3.3, JAG1, DAB2IP, CTD-2010I16.1, IL4R, ARFGEF2, TDRD7, TGFA, ESYT2, NSMF, CORO6, PCNX3, PRAG1, P4HB, LIMK2, TACC1,
NACC1, TPD52L2, FASTKD4, RPS6KA4, GCH1, PTGS1, ZC3H7B, ANAPC2, ANKRD52, CYP26C1, PKD1P1, SEC16A, VDR, NUDT4B, NUDT4P2, LRP1, PTK2B, APH1A, EHD4, EFHD2, DYNC1H1, EIF3B, KLK4, PRR14L, DUSP3,
RUSF1, TRAPPC10, BLTP2, GPX3, NLRC5, RAB35, EIF4A1, HNRNPUL2-BSCL2, ITGA5, TFE3, TMEM54, ARHGEF17, VCL, CNOT12, STK35, GPR75-ASB3, KMT2D, EMD, ANXA11, KLF9, HTT, TXNDC11, RP11-565P22.6, POM121, MSN,
AC002985.3, FLNB, ATP1A1, UBA52P8, FAM168B, MED15, TTC7A, GALNT15, KLF13, RPL30P4, ARHGEF11, LAMC1, PITRM1, ABL1, RP11-514P8.6, TNIP2, ADAMTS15, TELO2, RAB11FIP3, CBX7, AMBRA1, RPL7P50, HCG4P3, NET1, PNPLA6,
NPLOC4, OSMR, SLC39A14, SREBF2, GYS1, PPIF, ATP2C2, SACK1H, PSTPIP2, GUCD1, NDST1, RP11-80H5.5, DIAPH1, TMEM129, TJP1, TNFRSF12A, CNTNAP3P2, AMOTL2, SBNO2, HSFX1, ADCY3, AOX1, HR, ITGA7, EDEM2,
THBS1, ST14, UBE3C, PKDREJ, CACNA1H, RXRA, THEM6, TSSK6, ALDH1B1, LRFN4, RPTOR, EP300, MAT2A, ADGRG1, TRRAP, BCL7B, TENT5B, RP1-4G17.5, SLC7A1, UBQLN1, CYB561, CITED4, CAPN15, TMEM250, MPRIP
